protein modification by small protein removal
Rattus norvegicus, Gene Ontology annotations

A protein modification process in which one or more covalently attached groups of a small protein, such as ubiquitin or a ubiquitin-like protein, are removed from a target protein.

Identifier: GO:0070646
Parent terms: is a protein modification by small protein conjugation or removal
Child terms with annotated genes: protein deneddylation (11); protein deubiquitination (95); protein desumoylation (13)
Aspect: biological process
Evidence codes: IEA electronic annotation; ISO sequence orthology

Genes annotated directly (1):
- Senp6 (SUMO specific peptidase 6): involved in, IEA; ISO

Further genes annotated to more specific terms (118):
Abraxas2 Atxn3 Bap1 Brcc3 Brcc3dc Cops2 Cops3 Cops4 Cops5 Cops6 Cops7a Cops7b Cops8 Cyld Desi1 G3bp1 Gps1 Hint1 Josd1 Josd2 Kdf1 LOC120102396 LOC120102398 Mindy3 Mindy4
Mindy4b Otub1 Otub1l1 Otub2 Otud1 Otud3 Otud4 Otud5 Otud6a Otud6b Otud7a Otud7b Otulin Otulinl Psmd14 Senp1 Senp18 Senp2 Senp3 Senp5 Senp5l1 Senp7 Senp8 Shmt2 Spata2
Stambp Stambpl1 Tnfaip3 Tor1a Uchl1 Uchl3 Uchl5 Uck2 Usp1 Usp10 Usp11 Usp12 Usp12l1 Usp13 Usp14 Usp15 Usp16 Usp17l Usp17l8 Usp17la Usp17la2 Usp17lh Usp18 Usp19 Usp2
Usp20 Usp21 Usp22 Usp24 Usp25 Usp26 Usp27x Usp28 Usp29 Usp3 Usp30 Usp31 Usp32 Usp33 Usp34 Usp35 Usp36 Usp37 Usp38 Usp39 Usp4 Usp40 Usp42 Usp43 Usp44
Usp45 Usp46 Usp47 Usp48 Usp49 Usp5 Usp50 Usp51 Usp54 Usp7 Usp8 Usp9x Usp9y Uspl1 Vcpip1 Yod1 Zc3h12a Zranb1
